Organism: Homo sapiens
Source: miEAA, Cellular miRNAome Highly expressed mature

microRNAs (7):
hsa-let-7a-5p, hsa-let-7b-5p, hsa-miR-22-3p, hsa-miR-206, hsa-let-7f-5p, hsa-miR-1-3p, hsa-miR-21-5p

microRNA set: Highly expressed in Myotube
